CTCF kidney mm9
Mus musculus, Enrichr library ENCODE TF ChIP-seq 2015

Set type: target genes near binding peaks of a transcription factor in ChIP experiments
Resource: http://genome.ucsc.edu/ENCODE/downloads.html

Genes (2000):
Vta1, Map2k7, Zfp638, Bambi, Kdelr1, Glipr1l1, Epb41l4aos, Gjb2, Myrf, Naaa, Upb1, Tfdp2, Trappc2l, Prkag3, Sncb, Nol9, C330018D20Rik, Spg7, Stt3b, Tmem11, Trmt6, Hif1a, Plxna1, Nudt7, Insc,
Ylpm1, Fam219a, Or52n4, C130074G19Rik, Dtd1, Gm5148, Wbscr25, Smpdl3b, Dph7, Ptpn9, Vps37d, Cab39l, Atg16l1, Pik3r5, Sptssb, H2-T24, Osbp2, Rab12, Cst3, Gstm1, Pafah2, Ccdc126, Slc75a1, Zfp598, Lamc3,
Polr2c, Cfap43, Mtcl2, Gstm7, Dennd2d, Uqcc2, Tdrd12, C530005A16Rik, Arhgap39, Oxnad1, Pstk, Dnlz, 2610005L07Rik, Nop10, Pdhb, Ackr3, Asnsd1, Unc5c, Srsf5, Grk5, Nop14, Pdrg1, 9230114K14Rik, Vezt, Ttc7b,
Ttc5, Tmc6, Asns, Btbd17, Prkcq, Fbxo47, Raet1a, Zfp319, Ubald1, Lrrc59, Flt3l, Cd200, Ppp2cb, Fbxo22, BC030867, Retreg2, Gdi1, Pcsk5, Tpd52l1, Gatad1, Celf5, Top3b, Pcdhgb1, Alg5, Uqcrc2,
Drd1, Nkd2, Oma1, Ccdc121, Gm20753, Myd88, Armc5, Itpa, Bdh2, Smarcc2, Phlpp2, B3glct, Pcdhb3, Gm20604, Deaf1, Camk2g, Rps4l, Skic8, Capn5, Rhou, Esco1, 1700025N23Rik, Fan1, Cmtm8, Ap1ar,
Ttyh1, Lrrc8a, Taf11, Prss41, Trav3-3, Ints15, Hbq1b, Cav1, Pdcd2, Ccdc6, Polr3e, Dnmbp, Ppid, Sh3rf1, Elovl1, Dpy19l4, Zfp219, 1700069L16Rik, Tomm5, Tph2, Grk4, Wwc2, Mgat5b, Hook2, Cct7,
Vrk2, Gab1, Gm6644, Irak1, Cfap276, Tinf2, Necab1, Ermp1, Tcam1, Gfm1, Trp53bp2, Tnfaip3, Lmbrd1, Prmt3, Abcc6, Prkaa1, Pxn, Pms1, Sft2d2, Unc45a, Dhfr, Matr3, 5730507C01Rik, Srf, Tmem150a,
Stoml1, Sh3gl1, E130018N17Rik, Epn2, Zeb2, Fam3c, Stmp1, Cpt2, Sar1b, Vps4a, 1700054K19Rik, Ikbkg, Cnnm4, Ncapd2, Dop1a, Orai1, Cpne3, Vstm5, Dtymk, Zfp2, Rpl38, Hnrnpdl, Mthfd2l, Eif3f, Mir3073a,
Igsf9, Extl3, Mlh3, Sh3bp5, Qng1, 1700007F19Rik, Drc4, Myo1b, Rad51d, Pals2, Comtd1, Clip2, Eid2b, Rab3ip, Adprhl1, Dync1li2, B4galnt1, Cemip2, Zfp783, AA474331, Ahctf1, Pvr, Tdrkh, Eps8l2, Tgfbr3,
C1ql3, Khdrbs3, Pgghg, Sf3b1, Cdipt, Zfp61, Ppm1n, Shisal2a, Itga10, Tmem208, Slc22a1, Asph, Sgcz, Nub1, Eml4, Peg13, Mbnl3, Il6, Gfer, Cep152, S100a13, Prkaa2, B230217O12Rik, Ext2, G6pdx,
Pcdhgb8, 1700123O20Rik, Slain2, Dhx16, Trrap, Cavin2, Fibin, Fgf7, Mrpl23, Atxn1l, Cklf, C1rl, Gm15408, Mir449c, Gpcpd1, Smim1, Gm13271, B230217C12Rik, Irak2, Cldn1, Zfp593, Tcerg1, Nceh1, Slc9a1, Pced1a,
Cachd1, Nkiras2, Dnajc22, Abracl, Pcdhgb6, Polr2h, Prxl2c, Spag1, Golgb1, Fahd2a, Phldb2, Rflnb, Frmd6, STXBP3A, Cntnap1, Vsir, Scrn2, Atg16l2, Ccdc122, Stox1, Mtres1, Unc5b, Zc3h15, Adpgk, Nol11,
Pcdhb4, Hcn1, Pde1c, Pxylp1, Defb3, Sco1, Aldob, Ess2, Wfdc10, 2010204K13Rik, Rusc2, Bysl, Boll, Acss3, Rgs6, Tmc4, Lhfpl7, Dhx34, Ube2d1, Def6, Scpep1, Vldlr, Parl, Chsy3, Mrps16,
Nifk, Zfp639, Ralgapb, Nr2c1, Snx33, Lgals3bp, Fga, Bcs1l, Pcnt, Bcl7c, Abhd18, Zzz3, Rpgr, Dgat1, Mterf1b, Tonsl, Gm17801, Snapin, Tns3, Foxa3, Cdh6, Auh, Igsf5, Ywhah, Plpp3,
Ptpn7, Dtx4, Rnf215, 4930405A21Rik, Selenom, Cep120, Pomk, Areg, Rpl3, Elovl7, Xkr8, Crisp2, Scai, Agfg1, Mir187, Syngr1, Amdhd1, Becn1, Wnt5a, Cdk5rap3, 6820431F20Rik, Dpysl3, Gpi1, Nckipsd, Atp6v0d1,
Fra10ac1, Smim12, R3hcc1, Tmem191, Copg1, Bace2, Dapk1, Lix1, Ubqln4, Rnf8, Arl8b, Qpct, Cyp8b1, Mad1l1, Enc1, Gpr37l1, Qtgal, Mir338, Rab29, Kif23, 2310030G06Rik, Dusp12, 1700016L04Rik, Ccbe1, Lrig2,
Eif3g, Amigo2, Ehd3, Vps36, Shb, Phyh, Elavl4, Mrpl33, Rsbn1, Micos13, Nox4, Braf, Kif1b, Necap2, Cstf2, Tgm2, Timp2, Dusp5, Srp68, Tmem106c, Htr2b, Sik3, Fam43a, Scand1, Apbb2,
Slc44a3, Catsper2, Zfp595, Slc2a1, Nus1, Echdc2, Scn3a, Sh3glb2, Ube2o, Pkig, AK010878, Nipal1, Fam20a, Cryz, Sulf2, Wdr41, Mir1199, Nsl1, Alkbh2, Necap1, P4ha1, Pop5, Dynlrb2, Rffl, Gbe1,
Fbxo3, BC003331, Snora61, Cyrib, St6gal1, Mterf1a, Hebp2, Atp7a, 2410004B18Rik, Adprm, Sema3g, Rpl27, Rgcc, Ptpru, Rab32, Rps3a1, Mreg, Itgb3, Rfc2, Aldh7a1, Srxn1, Noxo1, Tbx3, Tmem220, Lsm4,
Gdpd2, Tram1, Notum, Rpl26, Mir1247, Klhl24, Gm16617, Sdk1, Senp5, Scaf11, Nxpe3, Esr1, Thra, Arrb1, Diras2, Bag1, Kctd7, Rasl11a, Ppp6r1, Marchf7, Brwd3, Mrap2, Ube3a, Relt, Fam124a,
Rfc3, Endod1, Hs3st1, Dnm3, Creg2, Mir5122, Catsper4, Pde5a, Glrx2, Renbp, Tmem184a, Zfp462, Adsl, Lap3, Lrrk1, Arl15, Mapk1ip1l, BC022687, Tbx3os2, 9530082P21Rik, Cflar, Slc4a8, Plekha5, Fam53a, Limk2,
Polrmt, Thumpd2, Nfe2, Batf3, Ubxn6, Tprkb, Efr3a, Ube3d, Carinh, Slc16a9, Dhx15, Bspry, D5Ertd605e, Ndufs2, Lyrm9, Cmya5, Ssna1, Dtwd2, Amigo3, Tbc1d9, Cog2, Fam133b, Rhot2, Alcam, Aldh3a2,
Foxred2, Aox3, Eef1akmt2, Ildr2, Synm, Faap100, Dvl1, Rubcnl, Atmin, Mgll, Tmx2, Phf8, Wdr89, Bhmt2, Dgkz, Taf5, Dpy19l1, Zfp947, Cenps, Vaultrc5, Sult2b1, Fam107b, Paip2, Comt, 1700102P08Rik,
Elmo1, Crtc3, Tspan6, Ezh1, Drc2, Vti1a, Ascl4, Ing5, C1rb, Cebpa, Pcdhga7, Prdm1, Tgfb1, Cenpi, LOC100503496, Hectd1, Trim14, Csdc2, Scaf8, Ephb1, Abcb4, 9330133O14Rik, 2310015A10Rik, Gata3un, Plekhh3,
Stoml2, Wdr18, Cep162, Ecd, Gtf2h2, Oxct1, Adat2, Spata33, Chmp1b2, Nbea, Rhot1, Ctsh, Pithd1, Zfp90, Kazn, Shcbp1, Rcc1, Man2a2, Tcea2, Nsmce1, Nol4, Lrrc42, B3galnt1, Kctd8, Pip5k1b,
Api5, Neu3, Ndufa6, 4921524J17Rik, Ap1g2, Entpd6, Cdk5r1, Eif2b4, Pgam5, Kctd19, Rundc1, Bola2, Smyd3, Nhlrc1, Pard3, Antxr1, Ints11, Hook1, Anxa5, Ass1, Exosc6, Smap2, Fuca1, Ufc1, Acsm1,
Acot2, Med23, Nudt17, Erlin2, Ccdc177, Zc3h14, AI506816, Nbn, Rgs9, Fcho2, Cdkl5, Sgsm1, Mbd4, Map4, Usp2, Tnfrsf21, Pcdhgb4, Ccdc150, Eps8, Epb41l4a, Bak1, 2310001K24Rik, Zdhhc18, 4930523C07Rik, Ddx20,
Cdk12, Ints1, Tmem94, Mir3065, Map4k5, Lrp2, Nemp2, Tle3, Smad3, Pear1, B230208H11Rik, Exosc4, Grhpr, Bscl2, Atl1, Btbd6, Tgfa, Eef2kmt, Odad4, Vamp8, Rufy4, Rabggta, Sycp3, Ydjc, Rnf144a,
Cops5, Tlcd2, Fuz, Gosr1, Prr13, Ifi47, Insyn2b, Gm13286, Gimap8, Mrpl38, Gatb, Txnrd2, Atp5mc2, Serpinb9, Spock1, Pts, Synj2, Ccdc15, Cpsf1, Ube2i, Abcc10, Gli2, Clec2h, Sorcs2, Ddx47,
Chmp6, Rpl5, Mrps18b, Lrrc36, Ror2, Ror1, Rora, Leap2, Exog, Ifit2, Swap70, Cimip4, B4galt6, Zfp398, Crocc, Rhov, Mdp1, Gm11627, Erfe, Ccdc138, Fam149b, Polr2j, Dip2b, Mc3r, Txlnb, Kat2a, Tmem9,
Ythdf2, Pip5k1c, Zfp41, C1ra, Tsr2, Idnk, Epdr1, Gins4, Coprs, Trpc1, Tsfm, Gda, Cul5, Gm16894, Rasgef1c, Rapgef1, Sik2, Aldh16a1, Mmp14, Hps1, Frs3, 1810030O07Rik, CML3, Lrrc8c, Pcdhgc3,
Fam98c, Pds5b, Nudt12, Ifih1, Mien1, 5430440P10Rik, Slc50a1, Tor2a, Aqp8, B3GNT1, Sfn, Pigc, Ddx24, Zfp418, Lama1, Prss50, Pcbd1, Dstyk, Rpl36, Tctn3, Naa16, Slc25a37, Rpl36a, Rgs20, Orm1,
Atxn3, Dhtkd1, Phykpl, Kdm1a, Hddc3, Rfwd3, Snx17, Uggt2, AW554918, Ehd1, Pcdhga9, Mmaa, Tafa2, Adamts7, Mchr1, Azi2, Apba1, Idh3g, Mtmr1, Atp6v1g2, Grb10, 4632415L05Rik, Thumpd1, Ahcyl1, Ppef2,
Abraxas1, Accs, 1700020M21Rik, Dnajc11, Fhip2a, 4933405D12Rik, Errfi1, Fxr2, Hipk3, Scaper, Vcf2, Pik3c2b, Ppl, Flrt3, Nectin2, Sf3b2, Zfp212, Ttc33, Zfp68, Scara5, Atxn2l, Crls1, Stk40, Tnfrsf18, Bicdl2,
Enpp3, Pcdha6, Fdx2, Mtcp1, Ube2d-ps, Nat8f1, Carm1, Pcdhgb7, Bambi-ps1, Ppm1h, A230108P19Rik, Mettl8, Radil, Igbp1, Pnpla3, Dusp6, Npepl1, Cd302, Rnf6, Tex48, 5430405H02Rik, Uimc1, Traf6, Sec24b, Aqr,
Ube2f, Nek3, Tmem167b, Cpne4, Rnf135, Calb2, Ptpre, 1110059G10Rik, Kctd6, Dapk2, Lsm11, Gaa, Foxd2, Tada2b, Ccdc88a, Rufy2, Kxd1, Capn7, Rogdi, Zfp637, Hsd3b7, Tmed4, Bclaf3, Gm13293, Prrc2b,
Taco1, 5930403L14Rik, Rex1bd, Tmem200a, Rab10os, Rhbdd2, Pmpcb, Edar, Phc2, Get1, Acyp2, Dcps, Pak1, L3mbtl2, Atad2b, Pcdha10, Zbtb8a, Smarcd1, Uck1, Atf7ip, Slx1b, Ift38, Fmnl3, Pgbd1, Stk35,
Cxxc1, Sh3kbp1, Trmu, Otud3, Nek4, Fam229a, BC026585, Dnase1l3, 1700003G18Rik, Aire, Alas1, Crbn, Pink1, Ube2e3, Mapkbp1, Sufu, Rcan3, AA387883, Ubl3, Itga9, Ppp1ca, Esyt2, Celf1, Ccnt1, Hdac10,
Ddx18, Dph3, Ppa2, Pcyox1l, Rps15, 4933436E23Rik, Dut, Mios, H4c3, H13, Ankrd35, Zfp568, Faf2, Zfp113, Necab2, Nudt5, Denr, Det1, 9530080O11Rik, Snai1, H4c14, Alg10, Atp5me, Gatad2a, Cpe,
Rab42, Afap1l2, Zcchc4, Ints10, Ciz1, Ddt, Sytl1, Pex3, Ppm1f, Mfsd6l, Snora44, Scmh1, 2900005J15Rik, Kcnk13, Nono, Ankrd44, Catip, Alyref2, Dnajc5, Alkbh7, Tm7sf3, Rbm48, Sfxn2, Ttll6, Rbpjl,
Defb28, Ripor1, Hmgcs2, Myl6b, Plekha2, A830018L16Rik, Pisd, Naprt, Nt5e, Mdga1, Clic4, Rrp1, Fitm2, Dpp8, A630001G21Rik, Ube2ql1, Stxbp4, Mpped2, Spsb3, Grin2b, Ect2l, Mynn, Appl2, Nipsnap2, Gm20754,
Gnaz, Jak2, Irf9, Smim8, Ocrl, Abcd4, Nob1, Gm5126, Dcaf4, Tab1, Atp8b5, Ndufv1, Mir718, Gm3336, Clic5, Yae1d1, Zfp688, Sra1, Lpar3, Rars1, Tchp, F5, Itga4, Entpd7, Zfp619,
Osgin1, Ajm1, Chd9, Etv1, Cdk14, Greb1l, AI413582, Tufm, Vps16, Fpgs, Tmem44, Sntg2, Zfp810, Ep300, Ttpal, Pafah1b3, Kat2b, Sf3a3, Nle1, Fmc1, Cimip5, Nploc4, Mrps2, Cntln, Taf1c,
Slc37a1, Cdc73, Rasl2-9, Cox14, Ndufaf6, Ablim3, Mir5135, Cnnm1, Endov, Fbxo42, Slc25a34, Mipep, Tmem170, Slc35e4, Tlr2, Nptxr, Mtus2, Mtmr10, Rps17, E2f5, Edaradd, Prdx4, F3, Abhd11os, Gm5476,
Hnrnpl, Hoxd3os1, Igsf11, Casp8, Clpb, Prep, Zbtb39, Macroh2a2, Mtdh, 9930014A18Rik, Wbp11, Wdr70, Tbc1d2, Gstm6, Uty, Fbxl16, Sdhaf3, 1700051A21Rik, Chaf1b, Fabp1, Gm13283, Fads6, Map3k20, Psg16, Apoo,
Tigd2, Ehd2, Polm, Ndufc1, Ca13, Chst7, Gle1, Acot9, Spart, Adprs, Dagla, Slc13a2, Wipf2, AI317395, Ppara, Psmd8, Ggt7, Ppp2r5b, Atp2a2, Pcdhga3, Ncbp3, Mrap, Oser1, Farp1, Tenm4,
Fdps, Tnfrsf11a, Eif4ebp2, Pcdhga8, Lrrc14b, Ino80dos, Zfp560, Anp32b, 4930432J09Rik, Snord32a, Ttll13, Shisa2, Tnr, Nck1, Tmem201, Rnf14, Slc13a5, Zfp747, Galnt4, Nsfl1c, Nomo1, Ppif, Baz2a, Kdm3b, Zfp142,
Sdad1, Marchf8, 1110004F10Rik, Tmem123, Fam222a, Med14, Osbpl3, Ankrd6, Coil, Tap2, Exosc8, Apob, Noc3l, Cdk6, Dnm1, Rnpepl1, Camk1d, Slc25a22, Degs2, Rpusd2, Snora17, Pcdhga5, Usp9x, Ahrr, Sgce,
Asf1a, Spryd4, A330048O09Rik, Spin1, Ak3, AW209491, Pex11b, Tubb2a, Rtn4, Kynu, 1700028E10Rik, Apba2, Cdh1, Firre, Zfp868, Cux1, Stag1, Mcm3ap, Plaat3, Aars2, BC065397, Ptpn6, Rnasel, AA388235, Aldh5a1,
Rnf150, Uqcc5, Tatdn3, Ogfr, 2410124H12Rik, Gm10825, Ccdc117, Snx16, Tmem17, Cfap184, Plpp5, Ptprv, Scarb1, Tmbim1, Nsmce4a, Trex1, Prrg4, Robo1, Ppme1, Psmc4, Rtca, Galnt10, Mrpl44, Cnep1r1, Osbpl6,
Gstp1, Kctd18, Ldah, Gfod1, Ptprm, Commd1, Kansl1, Ociad1, Ap1s2, Mxi1, Tmppe, Mthfd1l, Alox12, Slc6a17, Brcc3, Btg1, Haspin, Hcn3, Cfap46, Capn1, Uchl5, Snx11, Vkorc1, Txnip, Tal2,
Dhx8, Pcca, Pcyt1a, Guf1, Cdh22, Gnas, Itga8, App, Abca14, Mpp7, Anxa7, Snrpe, Ankrd39, Chd1l, Sat1, Rsf1, Rnf152, Adra1b, Rcc2, Mc1r, 1700030J22Rik, Gltp, Ppp1r7, Slc25a38, Mogs,
Selenop, Steap1, Ipo9, Mob3b, Mfsd8, Map2k1, Cptp, Gm20337, Rft1, Cyb561d1, Epha1, Tamm41, Cab39, Dcaf12l1, Brd7, Stag2, 6430548M08Rik, Serinc3, Prpf3, Adamtsl5, Cd55, Marveld2, Arvcf, Fbxo34, Ppp1r12b,
Tapbp, Dhx33, Limd1, Ssbp1, Ubr7, Ssr4, Plcb3, Arhgdia, Psmc6, Eif5a, Map3k8, Tbc1d4, Nsg2, Hyou1, 2810403D21Rik, Defb36, Hs1bp3, Dna2, Gm10549, Lrrtm1, Dnai1, Mrpl17, Nenf, Kifap3, LOC100861615,
Rpl10a, Camk2d, Ctsa, Adrm1, Naa20, Nme1, Cmtm6, Dek, Axin1, Mtmr6, Hif1an, Fam3a, Timcc, Hamp, Tmem169, Saal1, Lin54, Repin1, Zfp110, Slc22a4, Klhl11, Cuedc1, Zfp60, Mfhas1, Ppp1cc,
Lacc1, Slc29a3, 2310069B03Rik, H4c6, Tor1aip1, Eeig2, 1700034H15Rik, Ilf2, Gnal, Zdhhc2, Pced1b, Erc2, Bod1l, Tyms, Dph1, Ccdc85a, Zfp282, Slc60a2-ps1, Ugt1a5, Cul4a, Rpl4, Utp25, Tfcp2l1, Bacc1, Pigo,
Atxn7l1, Pcdhb17, Tppp3, Ryr2, Glb1, Uqcrb, Coro1c, Uap1, Katnbl1, Pcp4, Tmem267, Pdlim7, Lingo4, Pcdhgb5, Dnajc14, Snord83b, Fgd6, Slc16a10, Rprd1a, Veph1, Myh11, Trpc4ap, Sardh, Rhbg, Nup210,
Abhd14b, Polr1f, Fbln7, Gemin4, Ormdl1, 1810062G17Rik, Gm10584, Got2, Med12l, Zfp786, Pgap2, Ift46, Slc22a23, Agt, Rai1, Plcb1, Klhl15, Chrna7, Bace1, Mrpl39, Il20ra, Fads1, Ddb1, Armcx1, Pwwp3a,
Cracdl, Tekt5, Chordc1, Prkab1, S100a1, Cgnl1, Aif1l, Agxt, Apoc1, Pkd2, Trim34a, Zfp563, Tmod4, Dnaaf4, Slc39a8, Gulp1, Snrpd1, Bcar3, AI480653, Utp6, Gm15772, Fam220a, Med4, Cyren, Slc19a1,
Mc5r, Tbx3os1, Rpp25l, Phf11d, Adora2a, Gys1, Gclm, Tert, Pknox2, Meltf, Nrf1, Fyttd1, Dgcr6, Ppp1r8, Il22ra1, Mrm1, Phf23, Wrap53, Lims2, Rraga, Trim30a, Adamts17, Bola3, Zfp764, AW495222,
Ndufb10, Ankrd52, Ro60, Fam221a, Atp8b3, Krtcap2, 4931440P22Rik, Krt8, Ap1m2, Tubg1, Sybu, Efcab14, Cnih1, Snhg8, Raver2, Pon2, Fanca, D030056L22Rik, Mindy1, Iffo1, Vamp5, Cep78, Clec2d, Tafa3, Lratd2,
Fabp5, Fbxo6, Fggy, Nrep, Akr1b1, Mapk9, Lnx2, Tmem126a, Marveld3, Slc46a3, Meaf6, Trf, Dennd10, Col6a2, Hbq1a, D330050G23Rik, Eef2k, Polr3a, Setd2, Thrb, C1qbp, R3hcc1l, Slc17a3, Peg12, Sbk2,
Exoc6, Dbil5, Arl5c, Xylb, Ddx41, Rbm45, Phkg1, Pcdhac1, Tmem82, Cbx7, Usp42, Grin3a, Hjurp, Atp5mj, Nol7, Pdia3, Tfeb, Fam199x, Lrwd1, Raph1, Nat8f4, Efcc1, Apol7a, Rnd3, Man2b2,
Itpr2, Epb41l1, Myo5a, Gata6, Rab5if, Zfp956, Prrc2c, Gja4, Aasdh, Psmd11, Coxfa4l3, Rdh10, Praf2, Cgref1, Prss48, Dmgdh, Nxph3, Dynll1, Clu, Paxbp1, Abca1, Ttc34, 1500015A07Rik, Vps35l, Rasal1,
Them6, Crispld2, Plek2, Fntb, Gm18409, Slc48a1, Chmp1a, Tmed5, Tstd3, Sys1, Ndufb7, Ttll4, H4c4, Slc4a7, Iqgap1, Cenatac, Dennd4c, Dennd6b, Bcl2l13, Snhg11, C130060C02Rik, Prune1, Pot1b, Rnf141, 4833412C05Rik,
Trim30d, Sorl1, Dio3os, Liat1, C230035I16Rik, Frg1, Fbxo7, Trappc3, Cfap96, Zfp773, Lmf1, Vmn2r29, Aaas, BC004004, Lrrtm3, Spag6, Tspan1, Tuba4a, Sfxn3, Ctc1, Tpcn2, Amn1, Fam171a2, Pir, Misp,
Gm6938, Gorasp2, E230016M11Rik, 3110040N11Rik, Pih1d1, Laptm4b, Mdm2, Zfp862-ps, Gm13031, Pdzd9, Parm1, Jpt2, Dcxr, Cr2, Ythdf3, Tomm20l, Sdc2, Tmbim4, Rbm39, Sowahb, Tat, Crtac1, Neu1, Homer3, Pecr,
Nabp2, Fbxo17, Cdk5rap1, Snhg26, Zfp229, Depdc1b, S100a6, 9330020H09Rik, Mapkapk3, Atp6v1d, Bcl2l1, Peg10, Gm14379, Ccny, Wdr33, Slc30a5, Fam241b, Itga2, Mapk3, E330013P04Rik, Txnrd3, Cbl, BC017643, Ciao3, Trappc5,
Ptp4a1, Abca3, Pds5a, Snhg15, Cgrrf1, Rnf186, Tacstd2, Kin, Prkag1, Matcap2, Atf1, Inf2, Pcdhb8, Tra2b, Tubb4b, Rpl11, Taf6l, Flii, Tmem67, Zfp677, Rrs1, Ctbs, Ncoa1, Tjp2, Adap2,
1700045H11Rik, Pcsk7, Pfkl, Usp27x, Atp5f1c, Mettl5, Hoxc10, Hoxd10, Ap4e1, Setdb2, Ndrg3, Pld2, Calhm5, Zfp280b, Zfp746, Fa2h, Hoxd9, Cckar, Pfn3, Stk4, Syt7, Cpq, Rpp14, Nsun6, Miso1,
Disp2, Zfp704, 1700010I14Rik, Rplp0, Ank, Ms4a19, Asb6, Cplx2, Wnt1, 1700056E22Rik, Rps5, Anapc2, Gm4013, Mrpl34, Plpp6, Lss, Pxdc1, C1s1, Fam171b, Nrarp, Fnbp1, Gnai1, Adap1, Fam98a, Htr3b,
Srgap3, Mast1, Rab4b, Sh3bp2, Psmd6, Kcnh1, Slc30a4, Arpc3, 4933412E12Rik, Lmtk2, Msl3l2, Ints14, Rint1, Rdh14, R74862, Rcbtb1, Bag3, Map7, Capn2, Eogt, Aip, Zfc3h1, Rwdd3, Thap12, Grb14,
Nqo2, Ncoa4, Rab2b, Snhg7, Snhg17, Scap, Bmyc, Mapk14, Cerk, Mei4, Tcf25, Rpl10, Rdh11, Adck5, Ccdc142, Oxr1, Rbm17, Cebpb, Cuedc2, Ttc32, Zc3h3, Alpl, Pcid2, Ipp, Kcnh4,
Scn8a, Ankrd46, Zc3h10, Slc35f1, Cdk17, Csnk2a2, Pcnx1, Hint3, Mir3083, Tmem45b, Apmap, Gtpbp4, Btc, Gm2011, Snora24, Spef2, Commd2, Adam17, AV051173, Zbtb33, Spns2, Ly6k, Mrps28, Zfp503, Mnd1,
Kif15, Cers6, 1700028I16Rik, Znrf2, Sucla2, Trim69, Mpdu1, Trp53i11, Cep170b, Hoxa5, Def8, Mns1, Sigmar1, Nipal3, Mpc2, Snx18, Tmem134, 1700084E18Rik, Mtus1, Haus8, Arl2, Fbxo44, Fbxl7, Pdgfrl, Zc3h12d,
Vps25, Abtb1, Grpel2, Mrps33, Gc, Iqsec1, Osbpl7, Rps20, Mapt, Cyb5r3, Rnf103, Akirin1, Twsg1, Gcc1, Mterf2, Abhd17b, Cntnap3, Sema3f, Rnls, A730008H23Rik, Ccdc90b, Ubr2, Pcdhga11, Eny2, Srp9,
Fgd2, Pnisr, Pfdn5, Xtbd1, Gpr156, Abca2, Slc52a3, Neat1, Psmd7, Amfr, Fzd5, Dhrs13, Tfap2a, Nae1, Pou2f1, Dock8, Snord42b, Ddx55, Grhl1, Retreg1, Prpf18, Elac1, 2900060B14Rik, Mcfd2, Taf10,
Syn3, Flnb, Ddx46, Fxn, Lig4, Cfap299, Btf3, Sap25, Prpf40b, B3gnt2, 0610031O16Rik, Pold1, Vwa3a, Pdgfd, Mir3086, Slc26a6, Mylip, Scarb2, Ldhd, Kcnj11, Tmem65, Zpr1, Apoo-ps, Zcwpw1, Spred2,
Caly, Ggct, Dcaf10, Gemin8, Clcn4, Hbegf, Zc3h7a, Resf1, Arhgap26, Defb29, Rtkn2, Pidd1, Slc36a1, Cenpb, Ndufaf4, Ppard, Tbce, Map4k2, Ralgapa1, Inpp5e, Dusp28, Fignl1, Bivm, Col27a1, Dvl3,
Rnf216, Med15, Palm, Iqgap2, Tmem14a, Rasl11b, Msantd1, Slc5a11, Adcy7, Zfp420, Eif5b, Hao1, Tomm22, Gna14, 5730405O15Rik, Galns, Ndufab1, Pik3ip1, Mmgt2, Fam171a1, F730043M19Rik, Rprm, Dcaf17
